Organism: Xenopus laevis
Source: Alliance of Genome Resources disease annotations
Evidence codes: IEA electronic annotation

Associated genes (2):
- col4a5.L (collagen, type IV, alpha 5 L homeolog): implicated via orthology, IEA based on COL4A5 (Hsa)
- col4a5.S (collagen, type IV, alpha 5 S homeolog): implicated via orthology, IEA based on COL4A5 (Hsa)

Disease: X-linked Alport syndrome
An Alport syndrome that has material basis in mutation in the gene encoding the alpha-5 chain of basement membrane collagen type IV (COL4A5).
Identifier: DOID:0110034
Synonyms: ALPORT SYNDROME 1; ALPORT SYNDROME 1, X-LINKED RECESSIVE; ATS; ATS1; COL4A5-RELATED CONDITION; COL4A5-RELATED DISORDERS
Parent terms: is a X-linked dominant disease; is a Alport syndrome; is a Deafness
